Transcription factor: ceh-43 (Homeobox domain-containing protein;Homeobox protein ceh-43)
Species: Caenorhabditis elegans
Database: TFLink, small- and large-scale evidence

Targets (1):
- sre-23 (Serpentine Receptor, class E (Epsilon))
